Protein_NANOG_21589869
Homo sapiens, Harmonizome dataset ESCAPE Omics Signatures of Genes and Proteins for Stem Cells

Study: PMID:21589869
Set type: PubMedID
Association: gene-PubMedID associations by PubMedID of publication reporting gene signature
Measurement: association by data aggregation

Genes (127):
MOV10, MCM3, DIDO1, TRERF1, PHC1, MBD3, TUBA4A, UHRF1, KPNB1, SLC25A13, TUBA1A, TOP2A, PFKP, SOX2, XPO4, NACC1, PSMD7, NSUN2, GTPBP4, NOP14, RFC5, LAS1L, GNL3, DNMT3A, DNAJA1,
NIP7, RFC2, FBXO30, WAPL, DNTTIP1, GAPDH, CAPZA2, RAN, ATXN2L, NUFIP2, RUVBL1, CDC73, BYSL, MTA2, G3BP2, KAT7, RPS29, HELLS, THOC5, NR0B1, MSH6, DNTTIP2, HDAC1, DNMT3B, RBMXL2,
L1TD1, TUBB4B, RFC4, PABPC1, TRIM28, RCC2, CAPZB, ABCF2, TEX10, PSMD6, POLR2H, EIF6, RTCB, HSPB1, WDR18, PSMC4, NONO, RNF2, SENP3, PARP1, SALL4, PSMD1, SSRP1, RPS4Y2, HSPA4,
STAG1, RBM14, PSMD2, NANOG, PSMD11, RPS3, PRMT5, FXR1, SMARCA5, MDN1, DPY30, TUBB2B, HSPD1, NOL6, TDH, IGF2BP1, MSH2, ORC1, ZNF281, GDF3, PELP1, DDX27, DNMT3L, TRIM27, ARID5B,
RIF1, VIRMA, RUVBL2, CSNK2A1, PML, TSR1, ZSCAN10, RPS27, AHDC1, CBX1, SUPT16H, GNL3L, PSMD12, PSIP1, PPAN, TRIP12, POGZ, EED, PDHB, TUFM, TBX3, CHD4, MYO1E, CAPZA1, NVL,
RBBP4, PSMC1
